Organism: Gallus gallus
Source: Gene Ontology annotations
Aspect: cellular component
Evidence codes: IEA electronic annotation

Genes annotated directly (1):
- TERT (telomerase reverse transcriptase): part of, IEA

Further genes annotated to more specific terms (1):
- ZNFX1 (zinc finger NFX1-type containing 1)

GO term: RNA-directed RNA polymerase complex
A protein complex that possesses RNA-directed RNA polymerase activity.
Identifier: GO:0031379
Parent terms: is a RNA polymerase complex
Child terms with annotated genes: nuclear RNA-directed RNA polymerase complex (1); TERT-RMRP complex (1)
